# E2F1 (E2F transcription factor 1) (part 2 of 8)

Organism: Homo sapiens
Source: UniBind robust binding sites
Method: ChIP-seq peaks with a well-placed motif match, within 1000 bases of a transcription start site; from most of the collection's experiments

Genes with a site, most supported first, continued:
PRCP, DDIAS, HIKESHI, TMEM135, CTSC, LOC101929174, SLC36A4, TAF1D, BKGD, ENSG00000284057, ENDOD1, CCDC82, JRKL, SLC35F2, CFAP68, FDXACB1, ENSG00000258529, USP28, PAFAH1B2, ENSG00000254678, ATP5MG, AP001267.1, ENSG00000285827, CENATAC, ENSG00000255121,
VPS11, LOC124902769, HINFP, USP2-AS1, NECTIN1, ENSG00000254854, NRGN, MSANTD2, MSANTD2-AS1, TMEM218, ENSG00000289631, DCPS, ACAD8, THYN1, DCP1B, AC005342.1, VAMP1, LRRC23, LOC105369728, ENSG00000291107, CREBL2, CDKN1B, ATF7IP, ENSG00000244573, ENSG00000290040,
ETNK1, ETNK1-DT, AC087239.1, ENSG00000289928, TM7SF3, AC009511.2, ERGIC2, DDX11, DDX11-AS1, BICD1, BICD1-AS1, PUS7L, IRAK4, SLC38A4-AS1, KANSL2, RHEBL1, SPATS2, TMBIM6, LARP4, ATF1, EIF4B, RARG, TARBP2, AC023509.3, MYL6B,
NAB2, PIP4K2C, B4GALNT1, RXYLT1, LLPH, LLPH-DT, RAB3IP, RAB3IP-DT, CNOT2, PRANCR, CAPS2, NAP1L1, E2F7, PAWR, PPP1R12A, PPP1R12A-AS1, METTL25, CCDC59, EEA1, VEZT, FGD6, CFAP54, BLTP3B, BLTP3B-DT, SCYL2,
DEPDC4, UQCC6, TDG, ENSG00000288744, HCFC2, GLT8D2, NFYB, FICD, LINC01498, SSH1, FAM222A, ANKRD13A, ENSG00000280426, ATP2A2, GPN3, FAM216A, PTPN11, ENSG00000290033, PRKAB1, PRKAB1-AS1, BICDL1, ACADS, P2RX4, ORAI1, ZCCHC8,
UBC, PGAM5, ANKLE2, ZNF84, ZNF84-DT, SAP18, LOC124900339, MIPEPP3, LOC101928764, MIPEP, PCOTH, PARP4, ENSG00000186184, SLC7A1, USPL1, B3GLCT, KBTBD7, LRRC63, ESD, RCBTB2, AL157813.1, ENSG00000289900, SETDB2, KPNA3, AL136301.1,
TRIM13, MIR3613, WDFY2, DHRS12, ENSG00000231856, ATP7B, ALG11, SUGT1, SUGT1-DT, TDRD3, RBM26, RBM26-AS1, MIR17HG, UGGT2, AL442067.3, RAP2A, IPO5, ENSG00000260992, TM9SF2, TMTC4, ENSG00000289594, ARGLU1, ENSG00000272274, CARS2, AL139384.2,
PCID2, CUL4A, LAMP1, CDC16, CCNB1IP1, OSGEP, APEX1, ANG, RNASE4, ENSG00000259171, ZNF219, HNRNPC, ABHD4, AC243965.2, RNF212B, HOMEZ, EMC9, RNF31, PSME2, ENSG00000259529, AL096870.6, G2E3, HEATR5A, HEATR5A-DT, PSMA6,
NFKBIA, PRPF39, PRPF39-DT, KLHDC2, SAV1, ENSG00000289866, TRIM9, TMX1, STYX, GNPNAT1, GNPNAT1-DT, GCH1, MAPK1IP1L, FBXO34, FBXO34-AS1, DAAM1, PCNX4, PCNX4-DT, TRMT5, SLC38A6, HIF1A, ENSG00000258777, SYNE2, ZBTB25, ZBTB1,
HSPA2-AS1, FNTB, FUT8, ENSG00000276116, PALS1, RDH11, RBM25, ENSG00000258813, ZNF410, YLPM1, EIF2B2, TMED10, AL691403.2, AF111167.1, ENSG00000289340, CIPC, ENSG00000259164, SNW1, SLIRP-OT1, GTF2A1, GTF2A1-AS1, ZC3H14, EML5, NRDE2, CALM1,
CPSF2, NDUFB1, GOLGA5, DICER1, DICER1-AS1, AK7, VRK1, MARK3, TEX22, UBE3A, KATNBL1, LPCAT4, DPH6, DPH6-DT, CDIN1, KNL1, VPS18, CHAC1, TMEM87A, GANC, SNAP23, STARD9, MAP1A, MFAP1, WDR76,
DTWD1, FAM227B, SPPL2A, AP4E1, CCPG1, PIERCE2, TEX9, LINC03065, MINDY2, MINDY2-DT, SLTM, FAM81A, BNIP2, ENSG00000259238, HERC1, PPIB, TRIP4, SPG21, PARP16, RNU5B-1, HACD3, SLC24A1, INTS14, RAB11A, MAP2K1,
ZWILCH, RPL4, FEM1B, ENSG00000260657, GLCE, ENSG00000259215, MYO9A, SENP8, ADPGK, ADPGK-AS1, NEO1, NPTN, UBL7, UBL7-DT, COX5A, PRMT2IP, ENSG00000246877, FBXO22, RCN2, IDH3A, SKIC8, AC090607.5, CHRNA5, MTHFS, AC015871.7,
TLNRD1, STARD5, LOC105370921, EFL1, SAXO2, BTBD1, MIR4515, SEC11A, KLHL25, MRPS11, MRPL46, DET1, ENSG00000173867, MESP1, IDH2, ENSG00000259685, NGRN, ENSG00000275674, ENSG00000289200, MEF2A, SPATA41, TM2D3, ENSG00000289028, POLR3K, SNRNP25,
LUC7L, CIAO3, MAPK8IP3, TBL3, ENSG00000277602, PGP, E4F1, TEDC2, ENSG00000260874, TEDC2-AS1, CEMP1, MIR3178, SRRM2-AS1, SRRM2, ENSG00000289222, PKMYT1, TRAP1, LOC105371062, MGRN1, DNAAF8, ANKS3, ROGDI, UBN1, GLYR1, NUBP1,
ENSG00000289073, CLEC16A, LYRM1, DCUN1D3, METTL9, POLR3E, GGA2, ATXN2L, ATP2A1, ATP2A1-AS1, CDIPT, CDIPTOSP, AC120114.2, ALDOA, AC093512.1, TBX6, ZNF768, ENSG00000278922, ZNF689, ENSG00000289491, PRR14, PHKG2, MIR762HG, MIR4519, BCL7C,
MIR762, FBXL19, FBXL19-AS1, ZNF646, KAT8, AC135050.5, HDIP1, SIAH1, CYLD, MIR3181, CHD9, RPGRIP1L, FTO, MT2A, ARL2BP, DYNC1LI2, DYNC1LI2-DT, TRADD, MATCAP1, CENPT, NFATC3, SLC7A6OS, PRMT7, ZFP90, UTP4,
CHTF8, DERPC, NFAT5, MIR1538, AARS1, IST1, ZFHX3-AS1, LINC01572, GLG1, RFWD3, TMPOP2, CFDP1, AC009163.7, MON1B, WWOX, MPHOSPH6, ENSG00000261029, MBTPS1, ENSG00000260018, APRT, ZNF778, ZNF778-DT, TCF25, CENPBD1P, AFG3L1P,
DRC4, CRK, INPP5K, PITPNA-AS1, RPA1, SMYD4, OVCA2, AC090617.10, SMG6, SRR, TSR1, ENSG00000289388, CLUH, AC005696.1, CTNS, SHPK, ENSG00000262304, EMC6, TAX1BP3, NCBP3, SPAG7, AC004771.4, BACC1, BCL6B, SLC16A13,
SLC2A4, NEURL4, NLGN2, TMEM256, ENSG00000262481, SENP3, EIF4A1, ENSG00000264772, CYB5D1, NAA38, RNF227, PFAS, RPL26, ENSG00000263809, ENSG00000288750, SCO1, ADPRM, ELAC2, SNHG29, ENSG00000277108, ZNF624, AC098850.2, SHMT1, WSB1, MIR4522,
TMEM97, BLTP2, RPL23A, SNORD42B, TLCD1, AC010761.2, DHRS13, CPD, ZNF207, MIR632, LIG3, SLFN5, AC022916.1, ENSG00000289211, ACACA, MIR4734, AC006449.6, ERBB2, PGAP3, SMARCE1, AC073508.3, ACLY, ODAD4, CNP, EZH1,
CNTD1, COA3, RPL27, NBR1, ENSG00000267002, DHX8, G6PC3, UBTF, GPATCH8, NMT1, DCAKD, RSAD1, LUC7L3, SPAG9, MMD, AKAP1, AKAP1-DT, SUPT4H1, MTMR4, ENSG00000290039, RAD51C, TEX14, IGBP1C, TRIM37, LOC124904039,
VMP1, PTRH2, MAP3K3, CCDC47, DDX42, SMARCD2, CEP112, PSMD12, PITPNC1, NOL11, ABCA5, NHERF1, ENSG00000266036, MIR3615, NAT9, SLC38A12, ARMC7, RECQL5, SAP30BP, ACOX1, TEN1, TEN1-CDK3, SPHK1, JMJD6, METTL23,
TNRC6C, CANT1, CCDC137, OXLD1, HGS, ARL16, SLC25A10, DCXR, DCXR-DT, USP14, LINC00667, AP001496.2, CHMP1B, SEH1L, NPC1, SS18, TAF4B, ENSG00000265008, GAREM1, LOC112268208, INO80C, ENSG00000267140, ENSG00000289891, TPGS2, KIAA1328,
C18orf32, AC100778.3, MIR1539, ACAA2, SCARNA17, ENSG00000252139, ENSG00000267322, CXXC1, ELAC1, ENSG00000267699, SMAD4, ENSG00000289868, AC064801.1, CYB5A, CNDP2, TXNL4A, RBFA, AC090360.1, ABCA7, GPX4, MIDN, ENSG00000288704, CIRBP, FAM174C, C19orf25,
AC012615.1, ADAT3, SCAMP4, OAZ1, ENSG00000273734, SLC39A3, ENSG00000267001, PIAS4, AC011498.1, HDGFL2, FEM1A, KDM4B, SAFB2, SAFB, RPL36, HSD11B1L, MICOS13, DUS3L, CLPP, AC011491.3, TRIP10, MCOLN1, EVI5L, MAP2K7, AC010336.1,
SNAPC2, CD320, HNRNPM, ENSG00000279827, ZNF317, ZNF266, ENSG00000287275, PIN1, PIN1-DT, ILF3, ILF3-DT, RAB3D, ZNF653, ENSG00000267477, ZNF823, ZNF799, ENSG00000268744, ENSG00000196826, ZNF564, YJU2B, ZSWIM4, DNAJB1, TECR, MIR639, TPM4,
C19orf44, CALR3, TMEM38A, SMIM7, ENSG00000268790, MRPL34, RPL18A, ELL, SLC25A42, NR2C2AP, TSSK6, NDUFA13, ENSG00000258674, ZNF101, CCNE1, AC008738.1, ENSG00000289378, CEBPG, IGFLR1, PROSER3, ARHGAP33, NFKBID, SDHAF1, ALKBH6, ENSG00000248101,
LOC101927572, ZNF527, DPF1, TSLIG3C, SARS2, MRPS12, TIMM50, EID2, PSMC4, BLVRB, SPTBN4, COQ8B, RPS19, ZNF574, ENSG00000289115, ZNF575, L34079.3, ENSG00000279407, SYMPK, PPP5C, CALM3, PPP5D1P, KPTN, ENSG00000268061, SULT2B1,
ALDH16A1, PRMT1, AP2A1, PNKP, AKT1S1, JOSD2, ENSG00000268889, ZNF613, LOC122539214, ZNF331, ISOC2, ZNF628, ENSG00000269859, U2AF2, EPN1, AC008735.2, ZNF787, ZNF444, ZNF543, ZNF749, ZNF544, ENSG00000283515, ZNF324B, ZNF324, ZNF446,
AC012313.7, ENSG00000267858, SH3YL1, ACP1, RNASEH1, RNASEH1-DT, ENSG00000286905, ID2-AS1, ID2, ADAM17, ENSG00000271855, TAF1B, ODC1, ENSG00000257135, TTC32, ENSG00000271991, LAPTM4A, ENSG00000223734, FAM228B, DTNB, ASXL2, RAB10, PREB, CAD, PPM1G,
SPAST, CDC42EP3, ZFP36L2, LINC01126, PRKCE, CALM2, ENSG00000273269, RTN4, VRK2, AC068193.1, AHSA2P, LOC107985767, ENSG00000289855, FAM161A, ENSG00000289247, UGP2, ENSG00000289943, CEP68, LINC02245, GFPT1, PCBP1-AS1, NAGK, AC007881.3, MCEE, MPHOSPH10,
DOK1, GCFC2, AC005034.6, TMSB10, AC062037.3, POLR1A, PTCD3, EIF2AK3, ZNF892, ENSG00000289370, DUSP2, TMEM127, CIAO1, ANKRD39, TSGA10, AC079447.1, C2orf15, TXNDC9, EIF5B, REV1, RPL31, AC016738.1, UXS1, GCC2, BCL2L11,
ENSG00000226856, RALB, CLASP1, NIFK-AS1, TSN, POLR2D, UGGT1, ENSG00000289982, FAM168B, MGAT5, CCNT2, ENSG00000224043, R3HDM1, ZRANB3, UBXN4, QTMAN, ARL5A, PKP4, CCDC148, GCA, SPC25, DCAF17, METTL8, SLC25A12, SP3,
OLA1, LNPK, IFT70B, PRKRA, PJVK, CWC22, DNAJC10, ASNSD1, ASDURF, ENSG00000286165, CCDC150, ENSG00000282836, PGAP1, SGO2, NIF3L1, PPIL3, ORC2, ENSG00000183308, FAM117B, ICA1L, CARF, WDR12, CREB1, ENSG00000223725, CCNYL1,
RPE, CPS1, IKZF2, AC079610.1, NHEJ1, CNPPD1, ENSG00000290093, ZFAND2B, ABCB6, ACSL3, WDFY1, ENSG00000286239, CUL3, RHBDD1, ENSG00000290086, UBE2F, UBE2F-SCLY, SCLY, PER2, ENSG00000283635, COPS9, FARP2, STK25, ENSG00000289555, C20orf96,
FAM110A, PSMF1, AL110114.1, STK35, NOP56, MIR1292, PTPRA, MRPS26, TMEM230, CRLS1, MCM8-AS1, RRBP1, NAA20, RALGAPA2, XRN2, AL117332.1, ENTPD6, ABHD12, ZNF337, ENSG00000226465, HM13-AS1, TPX2, ENSG00000289492, DNMT3B, CBFA2T2,
ZNF341, LOC124904890, CHMP4B, ZNF341-AS1, EIF2S2, MYH7B, GSS, EIF6, RBM39, ENSG00000289872, SCAND1, SAMHD1, SACK1D, SRSF6, ENSG00000288000, STK4, STK4-DT, CSE1L, CSE1L-DT, SLC9A8, UBE2V1, PTPN1, ADNP, ATP5F1E, ENSG00000289837,
FAM217B, PPP1R3D, ADRM1, CABLES2, SLCO4A1, ARFRP1, ZGPAT, ENSG00000273154, ENSG00000268858, HSPA13, C21orf91, ENSG00000156273, SOD1, ENSG00000234509, MIS18A, ITSN1, ENSG00000159216, CBR3-AS1, DOP1B, MORC3, AP000692.2, TTC3, PIGP, ZBTB21, ZNF295-AS1,
NDUFV3, RRP1, CFAP410, AP001062.2, DIP2A, ENSG00000289421, MICAL3, DGCR2, ESS2, SLC25A1, UFD1-AS1, C22orf39, UFD1, CDC45, GNB1L, RTL10, ENSG00000289960, DGCR6L, AC007663.3, KLHL22, SNAP29, PI4KA, CRKL, THAP7, THAP7-AS1,
YDJC, SDF2L1, LOC107985532, RSPH14, SPECC1L, ENSG00000215464, SPECC1L-ADORA2A, SNRPD3, GUCD1, GGT1, HPS4, SRRD, CCDC117, NF2, MTFP1, ENSG00000213888, DRG1, SFI1, PISD, DEPDC5, TOM1, AL008635.1, PDXP-DT, PDXP, GCAT,
MIR658, DDX17, JOSD1, CBX7, SGSM3, RANGAP1, TEF, DESI1, XRCC6, CCDC134, SREBF2, NAGA, Z99716.2, RRP7BP, TTLL1, NUP50, NUP50-DT, PPARA, CDPF1, ENSG00000289858, TBC1D22A, TRCR1, ZBED4, ALG12, CRELD2,
TUBGCP6, ENSG00000288871, HDAC10, TRNT1, THUMPD3, AC026191.1, BRK1, VHL, SEC13, CHCHD4, TMEM43, SLC6A6, MRPS25, HACL1, BTD, EFHB, RAB5A, NKIRAS1, SLC4A7, CMC1, CNOT10, CRTAP, UBP1, EXOG, EIF1B,
ENTPD3-AS1, CTNNB1, SEC22C, ENSG00000289558, ABHD5, TCAIM, AC104187.1, SACM1L, ENSG00000230530, ELP6, NME6, ENSG00000289043, ENSG00000164053, AC134772.1, UQCRC1, NCKIPSD, ARIH2, ARIH2OS, DALRD3, NDUFAF3, MIR191, ENSG00000290315, USP4, RBM6, GNAI2,
IFRD2, HYAL3, NAA80, NPRL2, CYB561D2, ENSG00000272104, RBM15B, ABHD14B, ACY1, DUSP7, GLT8D1, SPCS1, SFMBT1, ENSG00000280417, KCTD6, AC116036.2, CFAP20DC, ENSG00000243295, ATXN7, KBTBD8, AC020655.1, GBE1, CGGBP1, C3orf38, NSUN3,
DHFR2, CRYBG3, ENSG00000282527, DCBLD2, AC091212.1, TBC1D23, AC129803.1, ZBTB11, ZBTB11-AS1, NFKBIZ, SLC35A5, ATG3, SPICE1, ENSG00000285943, AC026341.1, LRRC58, BTNL12P, KPNA1, LOC107984000, SEC22A, CCDC14, OSBPL11, ENSG00000206417, EFCAB12, MBD4,
IFT122, ATP2C1, RYK, ENSG00000288700, NCK1, NCK1-DT, SLC25A36, RNF7, ENSG00000285558, TSC22D2, SERP1, EIF2A, MBNL1, MBNL1-AS1, RAP2B, AC117394.2, ENSG00000289885, TIPARP, LINC00881, ENSG00000289409, AC092944.1, RSRC1, PPM1L, ENSG00000260572, SKIL,
RPL22L1, USP13, CAMK2N2, POLR2H, DNAJB11, TBCCD1, OPA1, EEF1A1P23, TFRC, NCBP2, NCBP2AS2, MELTF-AS1, RUBCN, ZNF721, PIGG, TACC3, TMEM129, POLN, HAUS3, ENSG00000290263, MXD4, ZFYVE28, CFAP99, NOP14, GRK4,
LYAR, ZBTB49, MRFAP1L2, LINC02482, RAB28, LAP3, LCORL, ZCCHC4, RELL1, PGM2, UGDH, UGDH-AS1, CNGA1, DANCR, LOC107986281, MIR4449, FIP1L1, ENSG00000282278, SRD5A3, ENSG00000288695, CLOCK, CEP135, REST, NAAA, SEPTIN11,
ENSG00000289586, CNOT6L, RASGEF1B, LIN54, COQ2, ABRAXAS1, PDLIM5, METAP1, SLC39A8, NFKB1, MANBA, CISD2, LEF1, OSTC, AP1AR, ENSG00000260526, USP53, ENSG00000178636, GTF2IP12, ENSG00000291203, HSPA4L, LARP1B, PGRMC2, SCLT1, C4orf33,
NOCT, NDUFC1, NAA15, ENSG00000145391, SCOC, ENSG00000196951, ELMOD2, USP38, USP38-DT, ENSG00000151611, LSM6, SLC10A7, ENSG00000288998, RPS3A, ARFIP1, TIGD4, ETFDH, C4orf46, PPID, MSMO1, PALLD, NEK1, FBXO8, CEP44, SPCS3,
SPCS3-AS1, ENSG00000289149, CDKN2AIP, FRG1, FRG1-DT, MRPL36, NDUFS6, ICE1, ICE1-DT, TENT4A, MARCHF6, MARCHF6-DT, OTULIN, OTULIN-DT, C5orf22, DROSHA, GOLPH3, ENSG00000272086, MTMR12, NIPBL, NIPBL-DT, C5orf34, AC114956.1, MOCS2, MOCS2-DT,
PLPP1, SLC38A9, IL6ST, IL6ST-DT, ELOVL7, ERBIN, MAST4, PIK3R1, CCNB1, AC010273.2, TNPO1, ENSG00000249085, ANKRD31, WDR41, AP3B1, ZCCHC9, CKMT2-AS1, SSBP2, ATG10, XRCC4, TMEM167A, MBLAC2, POLR3G, ARRDC3, AC009126.1,
LNPEP, RGMB, RGMB-AS1, GIN1, PPIP5K2, PJA2, MAN2A1, NREP, FEM1C, DMXL1, ENSG00000249494, HSD17B4, SNX24, MARCHF3, ISOC1, CDC42SE2, FNIP1, ENSG00000273217, ENSG00000279584, ENSG00000197536, ENSG00000283782, SHROOM1, CDKL3, UBE2B, ENSG00000273345,
PCBD2, ENSG00000279799, BRD8, KIF20A, ENSG00000120709, PAIP2, UBE2D2, PURA, LOC124900193, CYSTM1, YIPF5, KCTD16, GRPEL2, ENSG00000285736, TCOF1, G3BP1, CNOT8, FAXDC2, GEMIN5, PWWP2A, SPDL1, FAF2, TSPAN17, LMAN2, PDLIM7,
FAM193B, ENSG00000272459, TMED9, RUFY1, CANX, HMGB3P22, MGAT4B, RIPK1, LYRM4-AS1, SNRNP48, TMEM14C, TMEM14B, TMEM14B-DT, ENSG00000272162, SIRT5, MCUR1, ENSG00000285639, AL353152.2, TPMT, KDM1B, KIAA0319, TDP2, ACOT13, CARMIL1, H4C1,
H4C5, TUBB, TCF19, CCHCR1, CSNK2B, GPANK1, ENSG00000263020, MSH5, MSH5-SAPCD1, BRD2, LEMD2, GRM4, BLTP3A, SRPK1, MAPK14, MTCH1, SAYSD1, NFYA, OARD1, TFEB, UBR2, PPP2R5D, PPP2R5D-DT, MRPL2, KLC4,
ZNF318, ENSG00000287055, XPO5, POLH, EFHC1, FBXO9, LOC128031835, ELOVL5, AL135905.1, LOC128125822, PHF3, PHIP, BCKDHB, UBE3D, SNHG5, AKIRIN2, PNRC1, GPR63, USP45, HACE1, ENSG00000271099, BEND3, ENSG00000287044, ARMC2, AMD1,
REV3L, FYN, RWDD1, ENSG00000289304, GOPC, MCM9, AL137009.1, HSF2, PKIB, HINT3, CENPW, SLC18B1, RPS12, SGK1, HBS1L, LOC124901405, TNFAIP3, CCDC28A, CCDC28A-AS1, REPS1, CITED2, LTV1, PLAGL1, KATNA1, LRP11,
RAET1E-AS1, DCPH1, TFB1M, ARID1B, RSPH3, TAGAP-AS1, SOD2, ACAT2, SOD2-OT1, MAP3K4, MAP3K4-AS1, MPC1, ENSG00000261420, RPS6KA2, CEP43, Z94721.1, ENSG00000272980, Z94721.3, WDR27, C6orf120, ENSG00000285733, ACTB, AIMP2, PMS2, AC004895.1,
USP42, DAGLB, ZDHHC4, C1GALT1, PHF14, ARL4A, NUP42, CCDC126, HIBADH, MTURN, NOD1, NT5C3A, BBS9, DPY19L1, HERPUD2, HERPUD2-AS1, EEPD1, CDK13, ENSG00000259826, MRPS24, UBE2D4, POLR2J4, ENSG00000273432, ENSG00000290872, ENSG00000280890,
CCT6A, PSPH, ZNF736, ASL, LINC00174, LINC03011, ENSG00000289059, RSBN1L, APTR, TMEM243, SRI, AC003991.1, ENSG00000105793, ENSG00000280440, ARPC1A, ENSG00000284292, LOC105375421, PDAP1, BUD31, LRCH4, FBXO24, AP1S1, PRKRIP1, FAM185A, AC105052.5,
FBXL13, ARMC10, SYPL1, BCAP29, AC004839.2, ENSG00000277583, LSM8, FAM3C, WASL, WASL-DT, SND1, ENSG00000240790, RBM28, RNU7-27P, HILPDA, HILPDA-AS1, ENSG00000273184, CALU, ATP6V1F, FLNC-AS1, STRIP2, TMEM209, AGBL3, CYREN, AC083862.3,
STMP1, CREB3L2, TRIM24, ZC3HAV1, BRAF, AGK, AGK-DT, TCAF1, PDIA4, ZNF783, ZNF767P, ZNF862, ZNF775, LOC728743, ABCB8, FASTK, LINC01003, PAXIP1, PAXIP1-DT, FDFT1, AC069185.1, SLC39A14, BNIP3L, SDAD1P1, EXTL3,
GTF2E2, ERLIN2, LOC102723701, NSD3, AC087623.2, TACC1, GOLGA7, VDAC3, FNTA, SPIDR, UBE2V2, LYPLA1, MRPL15, TGS1, TMEM68, UBXN2B, SDCBP, ASPH, MIR4470, GGH, MTFR1, PDE7A, ENSG00000272192, SGK3, LACTB2,
XKR9, ENSG00000285579, RDH10-AS1, UBE2W, ENSG00000258677, ENSG00000286113, ELOC, GDAP1, AC103952.1, MRPS28, RIPK2, PARAIL, OSGIN2, OTUD6B, OTUD6B-AS1, PDP1, RAD54B, DPY19L4, INTS8, PLEKHF2, CFAP418, CFAP418-AS1, OSR2, AC016877.3, RNF19A,
YWHAZ, KLF10, LOC101927245, ATP6V1C1, AP003550.1, EBAG9, EBAG9UORF, C8orf76, FAM91A1, TMEM65, RNF139, RNF139-DT, SQLE, SQLE-DT, PVT1, CYRIB, ENSG00000253720, ZFAT, THEM6, LNCOC1, ZNF696, ENSG00000272172, RHPN1, RHPN1-AS1, GPAA1,
MAF1, HGH1, VPS28, RECQL4, LRRC14, C8orf82, ZNF517, SMARCA2, RCL1, PLGRKT, RANBP6, PSIP1, MTAP, ENSG00000264545, IFT74, PLAA, C9orf72, ACO1, APTX, B4GALT1, B4GALT1-AS1, DNAI1, FAM219A, DNAJB5, DNAJB5-DT,
RUSC2, CCDC107, RMRP, CLTA, POLR1E, EXOSC3, PTAR1, CARNMT1, NMRK1, OSTF1, GCNT1, CEP78, ENSG00000289440, TLE4, ISCA1, CARD19, LOC101927993, ENSG00000289031, CTSV, TSTD2, NCBP1, NANS, TEX10, SLC44A1, FSD1L,
PTBP3, HSDL2, WDR31, POLE3, C9orf43, TMEM268, MEGF9, PHF19, C5, ENSG00000289285, SCAI, PPP6C, PTGES2, GLE1, SPOUT1, DOLPP1, AL592211.2, NUP214, VAV2, FBXW5, C8G, ENSG00000148362, TUBB4B, NELFB, EHMT1,
ARRDC1-AS1, PRPS2, GEMIN8, AP1S2, EIF1AX, KLHL15, GK, RPGR, RP2, USP11, PRICKLE3, TSPYL2, PHF8, LAS1L, KIF4A, PDZD11, SNX12, PIN4, ERCC6L, PGK1, DIAPH2, TIMM8A, PSMD10, ATG4A, NXT2,
SLC25A5, SLC25A5-AS1, CUL4B, THOC2, STAG2, SLC9A6, VMA21, AF274853.1, NSDHL, CETN2, SLC10A3, G6PD, IKBKG, DKC1, VBP1, GNB1, SKI, PRXL2B, ENSG00000289610, TPRG1L, AL513320.1, KCNAB2, ICMT, ICMT-DT, DNAJC11,
SLC25A33, TMEM201, SRM, EXOSC10, ENSG00000230337, MAD2L2, MTHFR, CLCN6, EFHD2, LOC124903852, SLC66A1, AKR7A2, OTUD3, HP1BP3, LUZP1, ZNF436, ZNF436-AS1, ID3, STPG1, CEP85, SH3BGRL3, UBXN11, ENSG00000290006, PIGV, MAP3K6,
AHDC1, DNAJC8, AL360012.1, RNU11, MATN1-AS1, PTP4A2, LOC128031832, HDAC1, ZMYM1, PSMB2, TRAPPC3, THRAP3, YRDC, C1orf122, INPP5B, SF3A3, PABPC4, ENSG00000204060, ENSG00000285728, P3H1, C1orf50, ENSG00000283580, SLC2A1, SLC2A1-DT, RPS8,
AL592166.1, SNORD55, PLK3, UROD, LRRC41, UQCRH, NSUN4, ATPAF1, CMPK1, FOXD2, FAF1, RNF11, COA7, RAVER2, JAK1, LEPR, GADD45A, AL353771.1, PIGK, ENSG00000289212, FUBP1, SPATA1, GNG5, SH3GLB1, CLCA4-AS1,
LMO4, GTF2B, BTBD8, PTBP2, DPYD, SLC71A1, ENSG00000288826, EEIG2, SORT1, LRIF1, AL360270.3, NBPF20, LOC124904613, BOLA1, OTUD7B, MRPS21, ARNT, SEMA6C, ENSG00000289288, LYSMD1, ENSG00000163156, PIP5K1A, CGN, GATAD2B, LOC101928059,
DENND4B, ENSG00000289935, UBAP2L, LTAP1, HAX1, SHC1, CKS1B, ENSG00000289103, HCN3, RIT1, TMEM79, SMG5, MRPL24, HDGF, ETV3, IGSF9, PEA15, F11R, UAP1, ENSG00000259788, POGK, ATP1B1, SCYL3, METTL13, PIGC,
RC3H1, RC3H1-DT, FAM20B, XPR1, SMG7-AS1, C1orf21, C1orf21-DT, EDEM3, SNRPE, RBBP5, TMCC2, NUAK2, ENSG00000203709, NENF, LOC105372906, EPRS1, IARS2, RAB3GAP2, DUSP10, TAF1A, TAF1A-AS1, DISP1, TP53BP2, ENSG00000288999, SNAP47,
JMJD4, RNF187, ENSG00000279306, URB2, TAF5L, GALNT2, GNPAT, FSAF1, EGLN1, TSNAX, TSNAX-DT, TSNAX-DISC1, ENSG00000287856, TARBP1, LINC01132, LYST, DESI2, SH3BP5L, MIR3124, PFKP, TASOR2, SEC61A2, NUDT5, CDC123, ACBD7,
AL158211.3, PIP4K2A, BAMBI, MAP3K8, ENSG00000289874, ENSG00000289412, EPC1-AS1, AL392046.1, CCNY, ENSG00000271335, ZNF37BP, ZNF239, ZFAND4, NCOA4, ZNF488, EGR2, NRBF2, REEP3, VPS26A, TYSND1, P4HA1, ENSG00000288559, MRPS16, ENSG00000227540, USP54,
AC073389.1, SEC24C, LOC124902453, AP3M1, KAT6B, ZCCHC24, TMEM254, ENSG00000230091, AL844892.2, STAMBPL1, PCGF5, IDE, ZNF518A, AC021037.1, PGAM1, CHUK, ENSG00000227492, SCD, ENSG00000231188, HPS6, PPRC1, CUEDC2, C10orf95-AS1, TRIM8, ENSG00000166272,
CNNM2, LOC107984265, STN1, ITPRIP, CFAP58, CFAP58-DT, XPNPEP1, DUSP5, PDCD4, ENSG00000203497, ZDHHC6, VTI1A, HSPA12A, ENO4, PDZD8, SFXN4, RGS10, NSMCE4A, C10orf88, PSTK, IKZF5, ACADSB, TUBGCP2, ZNF511, ZNF511-PRAP1,
PTDSS2, SLC25A22, PANO1, PIDD1, NAP1L4, ENSG00000254554, ZBED5, ZBED5-AS1, TEAD1, SERGEF, ZDHHC13, NAV2, ENSG00000270607, SVIP, AC006299.1, ARL14EP, ARL14EP-DT, APIP, API5, CD82, PRDM11, ZNF408, ARHGAP1, DDB2, FAM111A-DT,
LOC100422399, ENSG00000257052, VPS37C, FADS2, FADS1, INCENP, AP002793.1, LBHD1, UQCC3, BSCL2, TAF6L, AP001160.2, MARK2, MACROD1, STIP1, ENSG00000289486, ESRRA, RPS6KA4, MEN1, SYVN1, TIGD3, ENSG00000289231, PCNX3, CCDC85B, BANF1,
EIF1AD, SF3B2, KLC2, LOC124902694, AP001885.2, CLCF1, ENSG00000256514, PPP1CA, UNC93B1, NDUFS8, GLTC1, PPP6R3, PPFIA1, ENSG00000289074, RNF169, SMCO4, PANX1, CEP126, BIRC3, TMEM123, RAB39A, ACAT1, AP002433.1, DDX10, FDX1,
ALG9, DLAT, SIK3, AP000936.1, SIDT2, PCSK7, RNF214, DDX6, SLC37A4, CBL, SC5D, CCDC77, ADIPOR2, FKBP4, PARP11, TIGAR, MLF2, ENSG00000111671, RPL13P5, FOXJ2, STYK1, DUSP16, STRAP, KRAS, RASSF8,
RASSF8-AS1, CAPRIN2, LINC00941, AC010198.1, SINHCAF, DENND5B, FGD4, ALG10B, GXYLT1, YAF2, PLEKHA8P1, ANO6, TUBA1C, ENSG00000258101, CERS5, LETMD1, NR4A1, CSAD, ZNF740, ATF7, ATF7-NPFF, ATP5MC2, RAB5B, SMARCC2, AC073896.4,
METTL1, EEF1AKMT3, ENSG00000257921, MON2, SRGAP1, TBK1, AC135279.4, RASSF3, NUP107, LOC100507250, CPSF6, RAB21, OSBPL8, ENSG00000257526, ENSG00000139323, POC1B-GALNT4, NUDT4, ENSG00000257252, CRADD, NR2C1, LINC02453, ENSG00000257489, GOLGA2P5, DRAM1, NUP37,
PARPBP, HSP90B1, TTC41P, MIR3652, ENSG00000289311, SH2B3, NAA25, OAS3, DDX54, RITA1, DRC10, TPCN1, FBXO21, WSB2, PEBP1, CIT, RAB35, RAB35-AS1, RNU4-2, TRIAP1, GATC, SRSF9, DYNLL1, ANAPC5, MLXIP,
DENR, ARL6IP4, KMT5A, SNRNP35, TCTN2, ATP6V0A2, ZNF664, ENSG00000274874, SFSWAP, PUS1, ENSG00000255992, EP400, ZNF605, LOC124903064, ZNF891, ZNF10, ENSG00000256825, ZMYM5, AL355001.2, IFT88, LOC105370103, XPO4, ZDHHC20, MICU2, FGF9,
ENSG00000289860, MTMR6, USP12, UBL3, FRY, AL138708.1, RFXAP, AL138963.4, SUCLA2-AS1, INTS6, RPS4XP16, INTS6-AS1, CLN5, ENSG00000283208, TGDS, EFNB2, IRS2, ANKRD10, DCUN1D2, SLC9D1, UPF3A, CHD8, OXA1L, OXA1L-DT, CDH24,
LOC105370705, THTPA, DCAF11, TINF2, ENSG00000289979, RABGGTA, AL096870.8, KHNYN, CBLN3, HECTD1, ARHGAP5, EAPP, BAZ1A-AS1, BAZ1A, SRP54, SEC23A, SEC23A-AS1, PNN, PNN-AS1, MIA2, MIA2-AS1, SOS2, MAP4K5, ATL1, NIN,
RTRAF, ERO1A, CNIH1, GMFB, DLGAP5, JKAMP, L3HYPDH, SGPP1, HSPA2, GPHN, DCAF5, MAP3K9-DT, ZFYVE1, ENSG00000133961, MIDEAS, BBOF1, ENTPD5, NPC2, ISCA2, ENSG00000259687, TTLL5, ERG28, ANGEL1, TMED8, SAMD15,
ADCK1, STON2, TDP1, UBR7, GON7, ATG2B, GSKIP, ENSG00000258982, YY1, WARS1, WDR25, ZNF839, CINP, TECPR2, EIF5, ENSG00000291313, BAG5, COA8, ENSG00000256500, KLC1, BRF1, PACS2, TUBGCP5, SLC12A6, AQR,
ZNF770, DNAJC17, ZFYVE19, MAPKBP1, TMEM62, PDIA3, CATSPER2P1, GOLM2, ENSG00000289277, AC051619.6, SLC30A4, SQOR, SLC12A1, MYEF2, CTXN2, SHC4, EID1, USP8, DMXL2, GNB5, ENSG00000259577, RAB27A, AC018926.2, MNS1, TCF12,
ENSG00000285253, TCF12-DT, ADAM10, ENSG00000286897, VPS13C, ENSG00000259251, TPM1, ENSG00000259498, USP3-AS1, PDCD7, CLPX, C15orf61, IQCH-AS1, UACA, ARIH1, ENSG00000261423, BBS4, HIGD2B, STOML1, AC100835.1, ULK3, IMP3, AC105020.6, PEAK1, IREB2,
WHAMM, C15orf40, ENSG00000288850, ENSG00000176700, ENSG00000291159, AKAP13, MIR7706, MFGE8, AP3S2, SEMA4B, IQGAP1, NR2F2, CHSY1, SELENOS, FAM234A, RAB40C, METTL26, RHOT2, UQCC4, CLCN7, TELO2, MSRB1, ZNF598, NTHL1, TSC2,
MLST8, ABCA3, ABCA17P, ATP6V0C, ENSG00000259784, FLYWCH1, HCFC1R1, THOC6, EMP2, TXNDC11, ZC3H7A, AC010654.1, MIR193BHG, SMG1, ENSG00000260352, ENSG00000260430, EEF2K, SMG1P1, RRN3P3, ENSG00000291060, USP31, NDUFAB1, KATNIP, GTF3C1, XPO6,
SH2B1, TUFM, KCTD13, ENSG00000247735, MAPK3, TBC1D10B, ZNF764, ZNF785, AC093249.2, SRCAP, VKORC1, ENSG00000255439, BCKDK, GPT2, PHKB, ITFG1, CNEP1R1, RBL2, ENSG00000245694, AMFR, HERPUD1, KATNB1, SETD6, ENSG00000289004, NAE1,
CBFB, PHAF1, FBXL8, NOL3, ENSG00000261884, DPEP2, AC020978.4, SMPD3, AC099521.3, TERF2, EXOSC6, VAC14, CMTR2, LOC102723786, PHLPP2, GCSH, ENSG00000260643, ENSG00000284512, HSBP1, CDH13-AS2, ENSG00000288849, GSE1, COX4I1, EMC8, MTHFSD,
FLJ30679, KLHDC4, GALNS, TRAPPC2L, ANKRD11, ENSG00000197912, DEF8, YWHAE, PITPNA, HASPIN, UBE2G1, AC118754.2, RPS12P29, PFN1, KIF1C, INCA1, RABEP1, C1QBP, PIMREG, RNASEK-C17orf49, ACADVL, DVL2, GPS2, FXR2, RANGRF,
COX10, COX10-DT, NCOR1, GID4, ATPAF2, ALKBH5, MIEF2, ALDH3A2, ENSG00000289453, POLDIP2, VMA12, ENSG00000258924, FAM222B, TAOK1, AC068025.1, MIR4523, GIT1, AC104564.4, SSH2, EFCAB5, BLMH, AC005562.1, ENSG00000248121, ENSG00000290395, ENSG00000290928,
RNF135, AC138207.4, RAB11FIP4, CDK5R1, PIGW, MYO19, AATF, LASP1, PSMD3, CASC3, KLHL11, DNAJC7, PTGES3L-AARSD1, RUNDC1, PTGES3L, DUSP3, HROB, SLC25A39, LOC124904009, HEXIM1, AC142472.1, CBX1, CALCOCO2, ZNF652, ZNF652-AS1,
PDK2, H1-9P, TOB1, TOB1-AS1, DGKE, MRPS23, CLTC, AC091271.1, RNFT1, RNFT1-DT, PPM1D, SNORD104, SNHG25, SNORA50C, ENSG00000281311, DDX5, AMZ2P1, BPTF, C17orf58, SLC16A6, WIPI1, ATP5PD, KCTD2, NT5C, ENSG00000279035,
MIF4GD, MIF4GD-DT, CASKIN2, TSEN54, MRPL38, UBALD2, PGS1, EIF4A3, ENSG00000279259, TEPSIN, NDUFAF8, RENO1, ACTG1, NPLOC4, TSPAN10, AC139530.1, ENSG00000262660, MRPL12, P4HB, ARHGDIA, MILIP, FASN, NARF, NARF-AS2, FOXK2,
THOC1, ENSG00000263884, ENOSF1, ANKRD12, NDUFV2-AS1, VAPA, NAPG, AFG3L2, ZNF519, ESCO1, MIB1, RIOK3, RMC1, OSBPL1A, ZNF397, GALNT1, SETBP1-DT, IER3IP1, ENSG00000267228, SMAD2, MBD1, SKA1, ME2, FECH, NEDD4L,
MALT1, MALT1-AS1, KDSR, KDSR-DT, TMX3, ZNF407, ZNF407-AS1, POLRMT, TMEM259, RNU6-2, STK11, CIRBP-AS1, PWWP3A, NDUFS7, DAZAP1, MEX3D, CSNK1G2, IZUMO4, MOB3A, AP3D1, SPPL2B, LSM7, TIMM13, LMNB2, THOP1,
ZNF57, ZNF77, EEF2, SH3GL1, AC005523.1, TICAM1, NDUFA11, ENSG00000267740, ALKBH7, GPR108, MIR6791, ELAVL1, ENSG00000289255, ZNF414, ZNF699, ENSG00000196605, ANGPTL6, MRPL4, TYK2, ATG4D, SLC44A2, CARM1, SWSAP1, AC024575.1, GET3,
AC011446.3, PRKACA, ADGRE3, ZNF333, AKAP8, AC005785.1, ENSG00000279198, AP1M1, AC020911.3, ANO8, MVB12A, AC010319.3, FCHO1, CCDC124, JUND, MIR3188, SSBP4, UBA52, SUGP2, ARMC6, SUGP1, MAU2, ENSG00000266904, ZNF56P, ZNF93,
ZNF43, ZNF724, ZNF726, UQCRFS1, UQCRFS1-DT, POP4, ZNF507, PDCD5, NUDT19, ENSG00000267475, GPATCH1, ZNF302, SCGB2B2, ENSG00000279329, ZNF181, AC020910.5, TBCB, POLR2I, CAPNS1, ZNF566, ZNF566-AS1, ZNF790, ZNF607, ENSG00000267552, SIPA1L3
